# hsa-miR-378d

Organism: Homo sapiens
Source: Harmonizome dataset TargetScan Predicted Conserved microRNA Targets
Set type: microRNA
Association: target gene-microRNA associations predicted using conserved miRNA seed sequences
Measurement: association by computational motif search

Genes (190):
TOB2, TSPAN17, CSTPP1, METTL4, PDIA4, KPNA6, PLEKHG2, CEP44, NHSL3, RRP1B, SULF1, SSH2, CHIT1, SBDS, KCNIP2, ANGPT4, TENT4B, GOLT1A, MAPK1, SOX7, EIF4G3, CBL, DCX, DACT1, HSPA12A,
SPEG, BMP2, GSDMC, CD226, NEUROD1, IPO9, NPAS4, SLC39A9, KCND1, SFT2D3, CACNA2D4, FOXG1, MED19, OTUB2, MAPK1IP1L, PLAGL2, RBMS1, IQSEC2, LBX2, ARRDC2, CDC40, QSER1, XPNPEP3, CD3G, TBL1XR1,
SRSF10, MAFG, ZNF652, ZNF71, PAX8, PAPOLA, PDIK1L, TLK2, ZDHHC9, HDAC4, DLAT, TRAF3, SPEM2, DYRK1A, LENG9, RIT1, TOLLIP, SH3TC2, FKBP5, MED12L, GRSF1, PSMA5, ATG12, SLC38A1, PHC3,
VAT1L, TMCO1, PAPOLG, CRLF3, PAPPA, SPOPL, ADD2, SOX6, PARVA, RALGAPB, MRTFB, PRELID2, SAR1A, ZNF805, NFRKB, EFNA5, H3-3B, SLC2A1, SEC63, MREG, PDE1B, UBE2W, RASGRF1, GPM6B, RORA,
COQ10B, ZNF182, SLC30A8, CAMKK2, DDX3X, PSD3, WDR37, XPO5, ENAH, DCAF12, TRIL, FZD5, GLS, KSR1, SUFU, TMEM129, SYT12, RNF144B, CBX5, SRSF3, NFX1, RBMS3, SHANK3, SEMA4D, FRMPD4,
IGDCC3, MPHOSPH8, FBXL20, VAT1, PRR29, NSFL1C, MNT, DUSP8, REST, ZNF507, KLHL5, HAPSTR1, SCN5A, ABR, CREBRF, SLC26A9, FAM234B, WNT10A, C6orf89, RIMS4, JADE2, CUEDC1, KLF15, NODAL, IGF1,
GRB2, TBX6, LSM8, BMP8B, CSRNP3, RBM14, KMT5A, ANKRD52, PURB, C1orf21, IGF1R, CALN1, PAG1, BRD3, ALPK3, EPG5, FBXO33, CSNK1G1, BCL2L2, NXPE3, MEF2D, MOCS1, RNF41, NUFIP2, GNAT1,
OTUD7B, PIK3R3, VANGL1, TANC2, RANBP10, AAK1, MTF1, TFCP2L1, SARM1, LPP, ELFN2, DBT, LDLRAD2, SPIN3, GIPC3

Link: http://www.targetscan.org/cgi-bin/targetscan/vert_70/targetscan.cgi?mirg=hsa-miR-378d
